Pelvic pain female
Homo sapiens, DisGeNET, all sources

UMLS: C0850758
Class: Sign or Symptom

Score below 0.1, mostly text-mined (20):
- BDNF (brain derived neurotrophic factor)
- IL1B (interleukin 1 beta)
- IL17A (interleukin 17A)
- AOAH (acyloxyacyl hydrolase)
- CLTC (clathrin heavy chain)
- CCR1 (C-C motif chemokine receptor 1)
- ATN1 (atrophin 1)
- IFNG (interferon gamma)
- IL6 (interleukin 6)
- LGALS9 (galectin 9)
- MOS (MOS proto-oncogene, serine/threonine kinase)
- NGF (nerve growth factor)
- CCL2 (C-C motif chemokine ligand 2)
- CCL3 (C-C motif chemokine ligand 3)
- SLC4A1 (solute carrier family 4 member 1 (Diego blood group))
- TACR1 (tachykinin receptor 1)
- VEGFA (vascular endothelial growth factor A)
- TRPV1 (transient receptor potential cation channel subfamily V member 1)
- BECN1 (beclin 1)
- MUC16 (mucin 16, cell surface associated)
